Compound: Biuret
Species: Homo sapiens
Database: DSigDB
Evidence: text mining of abstracts

Genes named with it (1):
- ALB (albumin): PMID 20678663, 21988675, 21988675, 21217039, 23078521, 23445294
